Organism: Homo sapiens
Source: MSigDB 2026.2.Hs, GO biological process

Members (11):
- BDNF (brain derived neurotrophic factor)
- KIDINS220 (kinase D interacting substrate 220)
- MAGI2 (membrane associated guanylate kinase, WW and PDZ domain containing 2)
- NGF (nerve growth factor)
- NTF3 (neurotrophin 3)
- NTF4 (neurotrophin 4)
- NTRK1 (neurotrophic receptor tyrosine kinase 1)
- RAP1A (RAP1A, member of RAS oncogene family)
- RAPGEF1 (Rap guanine nucleotide exchange factor 1)
- RAPGEF2 (Rap guanine nucleotide exchange factor 2)
- SHOC2 (SHOC2 leucine rich repeat scaffold protein)

Gene list: GOBP_NERVE_GROWTH_FACTOR_SIGNALING_PATHWAY
nerve growth factor signaling pathway
Exact source: GO:0038180
